Organism: Candidozyma auris
Source: Gene Ontology annotations
Aspect: molecular function
Evidence codes: IEA electronic annotation

Genes annotated directly (1):
- CJI97_002785: enables, IEA

GO term: glycolipid transfer activity
Removes a glycolipid from a membrane or a monolayer lipid particle, transports it through the aqueous phase while protected in a hydrophobic pocket, and brings it to an acceptor membrane or lipid particle. A glycolipid is a compound usually containing 1-4 linked monosaccharide residues joined by a glycosyl linkage to a lipid.
Identifier: GO:0017089
Synonyms: glycolipid carrier activity
Parent terms: is a lipid transfer activity
